Organism: Homo sapiens
Source: miEAA, NPInter mature

microRNAs (28):
hsa-miR-100-5p, hsa-miR-105-3p, hsa-miR-1205, hsa-miR-1226-3p, hsa-miR-1266-5p, hsa-miR-1283, hsa-miR-1286, hsa-miR-145-3p, hsa-miR-181a-2-3p, hsa-miR-186-3p, hsa-miR-193b-3p, hsa-miR-28-3p, hsa-miR-3065-3p, hsa-miR-3146, hsa-miR-3188, hsa-miR-330-3p, hsa-miR-4252, hsa-miR-4270, hsa-miR-4292, hsa-miR-433-3p, hsa-miR-490-3p, hsa-miR-495-3p, hsa-miR-548b-3p, hsa-miR-615-3p, hsa-miR-627-5p,
hsa-miR-769-3p, hsa-miR-875-3p, hsa-miR-877-3p

microRNA set: RPL7L1
